Disease: Mowat-Wilson syndrome
Species: Mus musculus
Database: Alliance of Genome Resources disease annotations
Description: A syndrome characterized by distinctive facial features, intellectual disability, delayed development, Hirschsprung disease and has material basis in de novo heterozygous mutation in the ZEB2 gene on chromosome 2q22.
Identifier: DOID:0060485
Synonyms: Hirschsprung disease mental retardation syndrome; microcephaly, mental retardation, and distinct facial featrues, with or without Hirschprung disease; microcephaly, mental retardation, and distinct facial features, with or without Hirschsprung disease; MOWS; ZEB2-RELATED CONDITION
Parent terms: is a autosomal dominant disease; is a Hirschsprung's disease; is a intellectual disability; is a microcephaly; is a syndrome; is a Facies
Evidence codes: IEA electronic annotation; TAS traceable author statement

Associated genes (1):
- Zeb2 (zinc finger E-box binding homeobox 2): implicated, TAS (Zeb2<tm1.2Yhi>) PMID:12522767 | implicated via orthology, IEA based on ZEB2 (Hsa)

Shown not to apply (1):
- Zeb2 : not implicated, TAS (Zeb2<tm1.2Yhi>) PMID:12522767
